toxin biosynthetic process
Sus scrofa, Gene Ontology annotations

The chemical reactions and pathways resulting in the formation of toxin, a poisonous compound (typically a protein) that is produced by cells or organisms and that can cause disease when introduced into the body or tissues of an organism.

Identifier: GO:0009403
Synonyms: toxin anabolism; toxin biosynthesis; toxin formation; toxin synthesis
Parent terms: is a toxin metabolic process; is a secondary metabolite biosynthetic process
Aspect: biological process
Evidence codes: IEA electronic annotation

Genes annotated directly (1):
- CYP1A2 (cytochrome P450 family 1 subfamily A member 2): involved in, IEA
